Sinoatrial node head, Heart
Mus musculus, singleCellBase

Papers: Nkx2-5 defines a subpopulation of pacemaker cells and is essential for the physiological function of the sinoatrial node in Mouse
Tissue: Heart

Markers, PMID 31320323 (15):
Smoc2, Sparc, Mdk, Bmp4, Lbh, Acta2, Sfrp1, Egr1, Cited1, Tmsb4x, H19, Isl1, Nrk, Meg3, Sulf2
